Endostatin (COL18A1)
Therapeutic Target Database, clinical trial target

Gene: COL18A1
Synonyms: Collagen alpha1(XVIII) chain; Collagen alpha-1(XVIII) chain
Function: Probably plays a major role in determining the retinal structure as well as in the closure of the neural tube.

Drugs by highest clinical status
Phase 2: RetinoStat (modulator)
Investigative: Endo-CD (modulator)
